Organism: Homo sapiens
Source: Enrichr library BioPlex 2017
Set type: proteins that physically interact with the named protein or belong to its complex
Resource: http://bioplex.hms.harvard.edu/

Genes (54):
- AHSG (alpha 2-HS glycoprotein)
- ALB (albumin)
- APOA1 (apolipoprotein A1)
- APOA4 (apolipoprotein A4)
- BPIFA1 (BPI fold containing family A member 1)
- BPIFB1 (BPI fold containing family B member 1)
- C3 (complement C3)
- C4A (complement C4A (Chido/Rodgers blood group))
- C6orf58 (chromosome 6 open reading frame 58)
- CDS1 (CDP-diacylglycerol synthase 1)
- CHRDL1 (chordin like 1)
- CP (ceruloplasmin)
- CST1 (cystatin SN)
- CST4 (cystatin S)
- DMBT1 (deleted in malignant brain tumors 1)
- FGA (fibrinogen alpha chain)
- FGB (fibrinogen beta chain)
- FGG (fibrinogen gamma chain)
- FIG4 (FIG4 phosphoinositide 5-phosphatase)
- GPR156 (G protein-coupled receptor 156)
- HP (haptoglobin)
- HPX (hemopexin)
- IGHA1 (immunoglobulin heavy constant alpha 1)
- IGHA2 (immunoglobulin heavy constant alpha 2 (A2m marker))
- IGHG1 (immunoglobulin heavy constant gamma 1 (G1m marker))
- IGHG2 (immunoglobulin heavy constant gamma 2 (G2m marker))
- IGHG3 (immunoglobulin heavy constant gamma 3 (G3m marker))
- IGHG4 (immunoglobulin heavy constant gamma 4 (G4m marker))
- IGHM (immunoglobulin heavy constant mu)
- IGLC2 (immunoglobulin lambda constant 2)
- IGLL5 (immunoglobulin lambda like polypeptide 5)
- JCHAIN (joining chain of multimeric IgA and IgM)
- KNG1 (kininogen 1)
- LACRT (lacritin)
- LCN1 (lipocalin 1)
- LCN2 (lipocalin 2)
- LRRC36 (leucine rich repeat containing 36)
- LTF (lactotransferrin)
- LYZ (lysozyme)
- MRAP2 (melanocortin 2 receptor accessory protein 2)
- ORM1 (orosomucoid 1)
- PIGR (polymeric immunoglobulin receptor)
- PROSER2 (proline and serine rich 2)
- PRR4 (proline rich 4)
- RASSF1 (Ras association domain family member 1)
- SCGB1D1 (secretoglobin family 1D member 1)
- SCGB2A1 (secretoglobin family 2A member 1)
- SERPINA1 (serpin family A member 1)
- SERPINA3 (serpin family A member 3)
- TAFA3 (TAFA chemokine like family member 3)
- TF (transferrin)
- TTR (transthyretin)
- VPS26B (VPS26 retromer complex component B)
- ZG16B (zymogen granule protein 16B)

Gene list: SNX27
